Organism: Arabidopsis thaliana
Source: Gene Ontology annotations
Aspect: molecular function
Evidence codes: EXP inferred from experiment; IEA electronic annotation

Genes annotated directly (1):
- AOX1A (alternative oxidase 1A): enables, EXP PMID:9554960; IEA

Genes annotated directly: enables, IEA (5):
IM AOX1B AOX2 AOX1C AOX1D

GO term: ubiquinol:oxygen oxidoreductase activity
Catalysis of the reaction: O2 + 2 an ubiquinol = 2 H2O + 2 an ubiquinone.
Identifier: GO:0102721
Parent terms: is a oxidoreductase activity, acting on diphenols and related substances as donors, oxygen as acceptor
